PMC6923368-41598 2019 55153 MOESM1 ESM.xls-up T Vs C-Unnamed 14
Homo sapiens, Enrichr library Rummagene signatures

Study: PMC6923368
Set type: gene sets mined from supplementary tables of open-access papers
Resource: https://rummagene.com/

Labelled up (99):
DYSF, CES2, S1PR2, TRIP12, GRN, KRT17, ANXA6, SATB1, PDIA3, ZNF394, MYO9B, IGFBP4, NOMO3, NPLOC4, HIRA, ACSS1, PARP12, STAT2, ERGIC3, PI4KB, CCS, NOMO2, APOBEC3F, DPP9, TMEM120B,
ABCC10, APOBEC3B, RNPEP, SPATA13, COQ2, LMNB1, ECE1, ARID3B, PDAP1, CCNI, PIK3C2B, NRG2, LDLR, CRAT, DDX17, MAN1A2, GNB1, ARID1A, NSD1, AXL, TRA2B, IRF1, PGS1, SLFN12, NXN,
FAM53B, ZC3H7B, SLC1A5, APOBEC3D, SEC61A1, TRIM29, ZDHHC5, CAPZB, MRPS10, P4HB, SYMPK, ADCY7, WWP2, TJAP1, LPP, RAB35, KPNB1, AP1B1, MTPN, SMURF2, SLFN12L, MED1, ACTN4, ANKRD17, ADA,
PDE4B, PREB, KIAA1958, NRDC, SULT2B1, BMPR2, LIMK1, PGAP3, NCOR2, RPTOR, ZNF880, CYB561A3, ENO1, MYO1F, DCAKD, NOMO1, VPS37B, SREBF2, APOBEC3G, KANSL1, KATNAL1, ATP9A, UIMC1, APOBEC3H
